# regulation of hydrogen peroxide metabolic process

Organism: Danio rerio
Source: Gene Ontology annotations
Aspect: biological process
Evidence codes: IMP mutant phenotype

Any process that modulates the frequency, rate or extent of the chemical reactions and pathways involving hydrogen peroxide.

Genes annotated directly (1):
- mpx (myeloid-specific peroxidase): acts upstream of or within, IMP PMID:22940471

Identifier: GO:0010310
Synonyms: regulation of hydrogen peroxide metabolism
Parent terms: is a regulation of reactive oxygen species metabolic process
Regulates: regulates hydrogen peroxide metabolic process
